# phosphopyruvate hydratase complex

Organism: Dictyostelium discoideum
Source: Gene Ontology annotations
Aspect: cellular component
Evidence codes: IBA biological aspect of ancestor; IEA electronic annotation

A multimeric enzyme complex, usually a dimer or an octamer, that catalyzes the conversion of 2-phospho-D-glycerate to phosphoenolpyruvate and water.

Genes annotated directly (2):
- enoA (2-phospho-D-glycerate hydrolase): part of, IEA; IBA
- enoB (2-phospho-D-glycerate hydrolase): part of, IEA; IBA

Identifier: GO:0000015
Synonyms: enolase complex
Parent terms: is a catalytic complex; part of cytosol
